Set: GOCC_SIGNALING_RECEPTOR_COMPLEX
Species: Mus musculus
Database: MSigDB 2026.2.Mm, GO cellular component
Description: signaling receptor complex
Exact source: GO:0043235

Members (476):
Iglc1, Epor, Itga9, Lhcgr, Gpr37l1, Epha1, Gabra3, Grin3b, Tlr6, Pdgfra, Grin2b, Il24, Ticam2, Hsp90ab1, Sacm1l, Scimp, Notch1, Mcoln1, Notch2, Plxnb3, Plxnb1, Sdcbp, Alk, Htr2c, Eng,
Bmal2, Hspd1, Csf2, Ifnar2, Gabra1, Ror2, Pkd2l1, Ripk1, Prlr, Il2rb, Gabrg3, Tlr1, Lifr, Ryk, Itgb6, Bmpr1b, Rnf31, Rarres2, Ighm, Cd6, Itgb5, Il18r1, Col10a1, Kctd16, Itgb4,
Cacng8, Itgb7, Lrrtm4, Gabra4, B2m, Klrc1, Arnt2, Gabrq, Traf6, Tas1r2, Cr2, Gabra2, Plxna4, Olr1, Chrna6, Slitrk5, Itgae, Ntrk2, Ceacam2, Calcr, Cntfr, Csf2ra, Ins1, Tlr4, Chrne,
Dlg4, Hfe, Il15ra, Epha5, Erbb4, Ros1, Gh, Cga, Nr3c2, Lrp1, Il1b, Flt1, Crlf1, App, Ramp1, Itln1, Tgfb1, Il12a, Tie1, Tmem219, Klrc2, Bmp2, Fgfr3, Cd200r1, Tspan32,
Ly96, Itga2b, Grin1, Chrnd, Acvr2a, Bmpr2, Traf3, Cd14, Adra2a, Il11ra1, Il22ra1, Nlgn1, Gria4, Il36g, Musk, Il23a, Chrnb1, Cxcr2, Il1rl2, Nbr1, Ramp2, Gabra5, Tgfbr2, Abhd12, Cnih2,
Cd79b, Traf5, Diablo, Ddr1, Il6ra, Adcyap1r1, Ifnar1, Il10, Mttp, Insrr, Il27ra, Chrnb3, Itgal, Fgfr2, Kctd8, Tshr, Kctd12b, Mst1r, Nrn1, Trat1, Il2ra, Gabrr2, Ltb, Trpc1, Osmr,
Cd200r2, Plxdc1, Tek, Tyk2, Gpbar1, Pkd1l3, Skap1, Htr2a, Chrna2, Ifnl3, Chrna9, Cr1l, Plp1, Igf1r, Igkc, Gabrb2, Gabre, Tlr2, Irs1, Cubn, Dlg3, Olfm2, Ighd, Adrb3, Plxnd1,
Flt3, Drd2, Pth1r, Ptpn6, Il11, Ptpra, Gabrr1, Itgb2, Bmpr1a, Il6, Ephb4, Plxna1, Klrd1, Pigr, Gabrb3, Itgax, Gprc5d, Tnfrsf1a, Pparg, Lrp5, Grin2c, Gabra6, Cd36, Gabrb1, Il2,
Il18bp, Htr3a, Lta, Il6st, Lrp1b, Ptprn2, Cd3g, Gfra2, Lrp8, Grik4, Il22ra2, Jak2, Ror1, Jak1, Il4ra, Taok2, Adgrv1, Itga11, Epha2, Pdgfrb, Gprc5a, Shisa8, Aip, Sema4d, Pex5l,
Trpv3, Htr2b, Abhd6, Gabrg2, Chrng, Il34, Il22b, Tm7sf2, Chrna10, Il19, Tril, Plxnc1, Gabrd, Tlr7, Kit, Ptk2b, Htra2, Kdr, Il11ra2, Calcrl, Flna, Itgav, Insr, Grik2, Bmal1,
Grid1, Klrc3, Il10rb, Vipr1, Itgb2l, Gabbr1, Emilin1, Gpr84, Grik5, Syk, Itga4, Nr1h4, Ifnlr1, Csf1r, Fcrl5, Cd40, Cacng3, Mtnr1a, Gpr20, Trbc1, Ldlr, Drd1, Abcg5, Il31ra, P2rx3,
Ackr1, Itga8, Itgb1, Ceacam1, Egfr, Gpr119, Fshr, Ahr, Il27, Gpr101, Abcg8, Cxcr1, Il1r2, Ptprq, Itga3, Il20, Plxna3, Csf1, Zap70, Fshb, Il5ra, Vwc2l, Amhr2, Itga10, Ighe,
Itgb8, Chrna4, Cmklr2, Tfrc, Gprc5b, Itga2, Cd8a, Notch3, Htr1b, Il22, Gpr160, Met, Adrb2, Acvr1c, Il18rap, Fgfr4, Il23r, Gabrp, Lyn, Trav18, Ebi3, Shisa6, Trf, Gpr37, Flt4,
Grik1, Rxra, Csf2rb2, Eps8, Cacng7, Gp5, Cd247, Lime1, Cd200r4, Gdnf, Acvr1, Htr3b, Olfm3, Tnfsf14, Gabbr2, Gria2, Gp1ba, Cd3d, Epo, Rnmt, Il10ra, Il2rg, Cd200r3, Tnfrsf11b, Tradd,
Trbv19, Erbb3, Tfr2, Porcn, Itga6, Pla2r1, Nr1h3, Smad3, Gabrg1, Cd44, Cd79a, Itga7, Gria1, Ahrr, Tgfbr1, Loxl4, Ikbkb, Csf2rb, Il20rb, Tgfbr3, Plxnb2, Itgad, Gpr62, Chrna1, Cd74,
Itpr3, Il36a, Gria3, Pmp22, Cacng4, Mpl, Ltbr, Tnfrsf14, Il12rb2, Axl, Itga1, Ins2, Chrna3, Arnt, Gfra4, Olfm1, Grik3, Grin2d, Grin3a, Acvr1b, Itpr2, Trbc2, Ptprb, P2rx2, Chrnb4,
Ghr, Gpr61, Nt5dc3, Tas1r3, Grin2a, Alcam, Il20ra, Il15, Vldlr, Vdr, Kctd12, Erbb2, Lepr, Il18, Grm7, Ret, Cd8b1, Ltk, Itgam, Lep, Chrna7, Il1rap, Plxna2, Mertk, Amn,
Itga5, Birc2, Il13ra1, Cd3e, Cpt1c, Il1r1, Chrna5, Cnih3, Gpr156, Gfral, Fgfr1, Itgbl1, Acvr2b, P2rx6, Ntrk1, Il12b, Ifnl2, Caprin2, Impg2, Apbb1ip, Cacng2, Chuk, Chrnb2, Grid2, Thpo,
Il13ra2, Il4, Gp1bb, Ddr2, Cacng5, Ntrk3, Hjv, Gp9, Grm1, Shisa9, Il13, Tyro3, Acvrl1, Gpr63, Lrp2, Npr1, Vwc2, Stxbp5, Itgb3, Ramp3, Gfra1, Gprc5c, Traf2, Il12rb1, Tgfb3,
Gfra3
